# Mouse Motor Cortex-cluster-Vip+ C1ql1+ GABAergic Neuron

Organism: Mus musculus
Source: Enrichr library Azimuth 2023
Set type: marker genes of a cell type
Resource: https://azimuth.hubmapconsortium.org/

Genes (9):
A830036E02Rik, C1ql1, Crhbp, Lsamp, Ndst4, Pcdh11x, Ptprk, Tacr1, Vip
